# glycoside catabolic process

Organism: Sus scrofa
Source: Gene Ontology annotations
Aspect: biological process
Evidence codes: IBA biological aspect of ancestor; IEA electronic annotation

The chemical reactions and pathways resulting in the breakdown of glycosides, compounds in which a glycosyl group is substituted into a hydroxyl, thiol or selenol group in another compound.

Genes annotated directly (5):
- FUCA2 (alpha-L-fucosidase 2): involved in, IBA; IEA
- GLA (galactosidase alpha): involved in, IBA
- GBA2 (glucosylceramidase beta 2): involved in, IEA
- NAGA (alpha-N-acetylgalactosaminidase): involved in, IBA
- FUCA1 (alpha-L-fucosidase 1): involved in, IBA; IEA

Identifier: GO:0016139
Synonyms: glycoside breakdown; glycoside catabolism; glycoside degradation; O-glycoside breakdown; O-glycoside catabolic process; O-glycoside catabolism
Parent terms: is a glycoside metabolic process; is a glycosyl compound catabolic process
